Set: MAML3
Species: Homo sapiens
Database: Harmonizome dataset Pathway Commons Protein-Protein Interactions
Description: mastermind-like 3 (Drosophila).  (NCBI Entrez Gene Database, 55534)
Link: http://www.ncbi.nlm.nih.gov/gene/55534
Set type: interacting protein
Association: protein-protein associations from low-throughput or high-throughput protein-protein interaction data
Measurement: association by data aggregation

Genes (13):
CDC20 CSHL1 NFX1 NOTCH3 NOTCH2 SUPT5H MAML1 RAI1 SCMH1 ZBTB1 NOTCH1 ZZZ3 NOTCH4
